Gene set: eukaryotic
Species: Homo sapiens
Database: Harmonizome dataset Phosphosite Textmining Biological Term Annotations
Set type: biological term
Association: protein-biological term associations by occurrence of biological term in abstracts of publications describing phosphosite on protein
Measurement: association by text-mining

Genes (181):
ABCA1, ABCF1, ACACA, ACACB, AFF1, AHR, AKT1, ALB, APC, APIP, ARID4A, ATM, AURKA, BAD, BCL2, BRCA1, CAMK1, CCDC124, CCNB1, CCND1, CCNH, CCT2, CDC25A, CDC6, CDCP1,
CDK1, CDK2, CDK7, CDK9, CDKN1A, CDKN1B, CDKN2A, CHEK1, CHEK2, CREB1, DCLRE1C, DCTN1, DYNLL2, EEF1A1, EEF1A2, EEF2, EEF2K, EIF2AK2, EIF2AK3, EIF2AK4, EIF2B5, EIF2S1, EIF2S2, EIF2S3, EIF3F,
EIF4B, EIF4E, EIF4EBP1, EIF4ENIF1, EIF4G1, EIF4G3, EIF5, EIF6, ERN1, FBXO31, FOXO1, GFPT1, GNB1, GSK3A, GSK3B, GTF2I, GYS2, H2AX, H2BC3, H3C1, HEXIM1, HMGA1, HMGB1, HSF1, HSPB1,
HSPB6, IQGAP1, IRF3, ITPR1, JUN, MAP3K14, MAP3K4, MAPK1, MAPK14, MAPK3, MAPK7, MAPK8, MAPKAPK2, MAPT, MARK2, MARK3, MARS1, MCM2, MCM3, MCM4, MCM7, MEF2D, MET, MITF, MKNK1,
MKNK2, MNAT1, MTOR, MYL9, NCF1, NCOA2, NCOR2, NDEL1, NF1, NFKBIA, NMT1, NOP58, NRIP1, NUP210, OCLN, OGT, ORC1, ORC2, PAG1, PASK, PCBP1, PDCD4, PDX1, PIN1, PLK1,
POLD3, POLDIP3, POLR1G, POLR2A, POLR2F, PPP1CA, PPP1R12A, PPP1R1A, PPP2CA, PPP2R5A, PRKAA1, PRKACA, PRKCD, PRKCE, PRKCZ, PRKDC, PRKRA, PSMA3, RAPGEF1, RB1, RGS10, RNF7, RPA2, RPL13A, RPLP1,
RPLP2, RPS3, RPS6, RPS6KA5, RPS6KB1, RTN4, SEC63, SLBP, SMAD2, SMAD3, SMC1A, SNCA, SQSTM1, SRC, SRSF10, STAT1, STAT3, STK11, STXBP1, TBCB, TICRR, TOP2A, TP53, TSC2, TTK,
UPF1, VCP, WWC1, XPA, YAP1, ZBTB4
